Gene list: Acute Lung Injury
Species: Homo sapiens
Database: Harmonizome dataset DisGeNET Gene-Disease Associations
Description: Acute lung injury (ALI) is a diffuse heterogeneous lung injury characterized by hypoxemia, non cardiogenic pulmonary edema, low lung compliance and widespread capillary leakage. ALI is caused by any stimulus of local or systemic inflammation, principally sepsis. (Experimental Factor Ontology, EFO_0004610)
Link: https://www.disgenet.org/browser/0/1/0/C0242488
Set type: disease
Association: gene-disease associations curated from genetic association studies
Measurement: genetic association by data aggregation from genome-wide association and other genetic association studies

Genes (91):
ACVR1, ADAR, ADRA2A, AGER, AKAP12, ALB, APOA1, AQP5, ASCL1, BAX, BCL2, C3, CASP3, CASP8, CAT, CAV1, CCL2, CCL4, CXCL2, CXCL6, CYP1A1, EDN1, ELANE, EPHX1, EPHX2,
F2, F3, FADD, FAS, FASLG, FCGR1A, FCGR2A, FCGR2B, FGA, FLT1, GJA1, GOT1, GSR, HMGB1, HMOX1, ICAM1, IFNG, IL10, IL13, IL17A, IL18, IL1B, IL1RN, IL2, IL33R,
IL4, IL6, ITGB2, KDR, MFN1, MFN2, MMP2, MMP7, MMP9, MST1R, MYLK, NFE2L2, NOD2, NOS2, NQO1, OPA1, P2RY12, PAK1, PAWR, PECAM1, PLA2G2A, PLAU, PPARG, PROCR, PTGS2,
SCGB1A1, SERPINE1, SFTPD, SLPI, TFF1, TFF2, TGFB1, THBD, TIMP2, TLR4, TNF, TNFAIP6, TXN, VEGFA, VIP, XDH
